# Deficiency of galactokinase

Organism: Homo sapiens
Source: DisGeNET, all sources
Class: Disease or Syndrome

Score 0.3 or more (3):
GALK1, GALE, GALT

Score below 0.1, mostly text-mined (3):
GK PMVK MTUS1

UMLS: C0268155
